Organism: Caenorhabditis elegans
Source: WormEnrichr library GO Biological Process AutoRIF Predicted zscore
Set type: genes predicted for the term from their co-expression with genes already linked to it

Genes (200):
egg-3, R04D3.3, F31F6.2, spn-4, era-1, ima-2, dscc-1, nasp-2, ifet-1, inx-22, sun-1, smc-6, rnp-8, wago-1, dnsn-1, K09E3.7, hrde-1, rcor-1, W06B4.1, spd-2, cdt-2, pqn-59, ntl-2.2, efl-1, nemp-1,
mes-1, tbc-2, gpd-1, mex-6, cgh-1, cbd-1, pgap-1, kin-4, meg-1, memi-2, rif-1.1, lex-1, rnr-1, C50B6.3, klp-19, Y14H12B.2, plk-1, T22D1.5, gon-4, mcm-10, zif-1, lotr-1, wdr-5.3, F55A12.5, dut-1,
pup-2, tbp-1, meg-3, pie-1, mip-1, ztf-20, marc-3, pold-1, abi-1, wee-1.3, F41G3.6, ani-1, cdc-25.1, fbxa-170, ulp-2, klc-1, hira-1, F48A11.4, zwl-1, brf-1, Y24F12A.1, zipt-7.1, hat-1, samp-1, fsn-1,
T07C4.3, sqv-5, cpb-3, D1044.6, gla-3, pos-1, pole-1, hpo-40, rga-3, glp-1, ima-1, tdpt-1, drsh-1, Y43E12A.3, drp-1, isw-1, oma-2, lag-1, npp-10, rad-51, K12D12.5, F19B10.5, meg-4, nefr-1, T05F1.2,
ergo-1, snpc-1.2, crml-1, C16C8.12, memi-3, rsa-2, gyg-2, puf-7, mex-1, snpc-4, H31G24.3, gsox-1, mex-5, puf-3, Y119C1A.1, npp-9, dgtr-1, C27C12.3, puf-5, daf-18, ztf-8, mbtr-1, tcab-1, F07H5.10, trcs-2,
srgp-1, picc-1, F26G5.1, hop-1, fem-3, C27D9.1, lin-54, F14D7.2, mes-4, usip-1, ints-7, pig-1, rmh-1, F40F8.11, F56C9.6, mut-7, C50F2.2, mcm-2, zyg-12, mre-11, tim-1, orc-4, T24D1.2, meg-2, rad-54.L,
him-1, mip-2, mcm-7, act-2, W03C9.2, ari-1.4, cyb-2.2, F26G1.1, npp-14, F33E11.3, hsr-9, cpg-1, mcm-4, ent-5, dsb-2, mig-5, cyk-4, dnj-5, C08F8.3, C50E3.5, R119.1, mcm-3, F52B5.2, nos-1, hcp-1,
deps-1, F31F6.1, F23D12.2, zen-4, dna-2, oops-1, ced-3, puf-6, H04D03.2, gon-14, athp-1, orc-1, puf-11, zyg-11, sumv-1, xnd-1, icp-1, gld-3, C49F5.6, memi-1, npp-8, sup-17, pash-1, scc-1, F46B6.5

Gene set: regulation of mitotic cell cycle (GO:0007346)
